Organism: Homo sapiens
Source: miEAA, NPInter precursor

microRNAs (3):
- hsa-mir-122
- hsa-mir-30c-1
- hsa-mir-6766

microRNA set: CAPZA2
